vulvaless
Caenorhabditis elegans, WormBase phenotype annotations

No vulval tissue is produced. In C. elegans, this is usually a result of all six vulval precursor cells adopting a tertiary fate.

Identifier: WBPhenotype:0000698
Synonyms: underinduced
Parent terms: is a vulval cell induction reduced; is a organ phenotype

Genes whose perturbation gives this phenotype (79):
- hmg-1.2 (High mobility group protein 1.2): (RNAi) WBPaper00027756
- eps-8 (SAM domain-containing protein;SH3 domain-containing protein): (RNAi) WBPaper00027756
- nhr-25 (Nuclear hormone receptor family member nhr-25): (RNAi) WBPaper00006370; (RNAi) WBPaper00004124
- dep-1 (Receptor-type tyrosine-protein phosphatase dep-1): (RNAi) WBPaper00025197
- let-92 (Serine/threonine-protein phosphatase 2A catalytic subunit): (RNAi) WBPaper00006430
- mig-2 (Ras-related C3 botulinum toxin substrate 1;Signal recognition particle protein): (RNAi) WBPaper00005104
- lin-4 (ncRNA): (allele) WBPaper00000762; (allele) WB:WBVar00088774
- lin-11 (Protein lin-11): (allele) WBPaper00000762
- spd-2 (Spindle-defective protein 2): (allele) WBPaper00003120
- lin-26 (Transcription factor lin-26): (allele) WBPaper00000762
- lin-31 (Protein lin-31): (allele) WBPaper00026863
- F59G1.13 (ncRNA): (allele) WBPaper00000762
- dcp-66 (Transcription factor dcp-66): (RNAi) WBPaper00004402
- lin-25 (Protein lin-25): (allele) WBPaper00000762; (allele) WBPaper00002125
- lin-39 (Homeobox protein lin-39): (allele) WBPaper00005344; (allele) WBPaper00027035; (RNAi) WBPaper00005654; 2 more
- gon-2 (LSDAT_euk domain-containing protein;Transient receptor potential channel): (allele) WBPaper00036046
- lin-29 (C2H2-type domain-containing protein;Zinc finger transcription factor lin-29): (allele) WBPaper00001396; (RNAi) WBPaper00027756
- ced-10 (Ras-related protein ced-10): (RNAi) WBPaper00005104
- lin-12 (lin-12/Notch intracellular domain): (allele) WBPaper00000762; (allele) WBPaper00028987; (allele) WBPaper00031590
- nhr-91 (Nuclear hormone receptor family member nhr-91): (RNAi) WBPaper00024370
- F59G1.10 (ncRNA): (allele) WBPaper00000762; (allele) WB:WBVar00088774
- cdt-2 (WD_REPEATS_REGION domain-containing protein): (RNAi) WBPaper00037735
- mog-4 (putative pre-mRNA-splicing factor ATP-dependent RNA helicase mog-4): (allele) WBPaper00001883
- lin-45 (Raf homolog serine/threonine-protein kinase): (allele) WBPaper00001724; (allele) WB:WBVar00090333
- F26E4.2 (Tnp_DDE_dom domain-containing protein): (RNAi) WBPaper00006430
- bub-1 (Mitotic checkpoint serine/threonine-protein kinase bub-1): (allele) WBPaper00033465
- lsy-12 (Histone acetyltransferase lsy-12): (RNAi) WBPaper00013412
- rsp-6 (putative splicing factor, arginine/serine-rich 6): (RNAi) WBPaper00003988; (RNAi) WBPaper00005023
- zyg-1 (putative serine/threonine-protein kinase zyg-1): (allele) WBPaper00003120
- sos-1 (Son of sevenless homolog): (allele) WB:WBVar00090222
- hpl-2 (Chromobox protein homolog hpl-2): (RNAi) WBPaper00005176
- air-2 (Aurora/IPL1-related protein kinase 2): (allele) WBPaper00002829
- lin-15A (Protein lin-15A): (RNAi) WBPaper00005176
- cog-1 (Homeobox domain-containing protein): (allele) WBPaper00030973
- lin-2 (Protein lin-2): (allele) WBPaper00000762
- sur-6 (Serine/threonine-protein phosphatase 2A regulatory subunit sur-6): (allele) WBPaper00006430; (allele) WBPaper00026863; (RNAi) WBPaper00006430
- mek-2 (Dual specificity mitogen-activated protein kinase kinase mek-2): (allele) WBPaper00032209; (allele) WB:WBVar00090544; (allele) WB:WBVar00146527; 1 more
- din-1 (Daf-12-interacting protein 1): (RNAi) WBPaper00027756
- lin-24 (CABIT domain-containing protein;Immunoglobulin E-set;Iron-sulfur cluster assembly accessory protein): (allele) WBPaper00000762; (allele) WBPaper00031858
- rbr-2 (Lysine-specific demethylase rbr-2): (allele) WBPaper00045697
- lin-49 (Protein lin-49): (allele) WBPaper00006052
- F59G1.4 (LisH domain-containing protein;VQ domain-containing protein): (allele) WBPaper00000762; (allele) WB:WBVar00088774
- nekl-2 (Serine/threonine-protein kinase nekl-2): (RNAi) WBPaper00027756
- ZC247.6 (ncRNA): (allele) WBPaper00000762
- dve-1 (Homeobox protein dve-1): (RNAi) WBPaper00027756
- pbrm-1 (Bromo domain-containing protein;HMG box domain-containing protein): (RNAi) WBPaper00027756
- ZC247.1 (63 kDa sperm flagellar membrane protein): (allele) WBPaper00000762
- sur-2 (Mediator of RNA polymerase II transcription subunit 23): (allele) WBPaper00005344
- let-23 (Receptor tyrosine-protein kinase let-23;receptor protein-tyrosine kinase): (allele) WBPaper00000762; (allele) WBPaper00001404; (allele) WBPaper00002375
- ham-3 (SWI/SNF chromatin-remodeling accessory subunit 1): (RNAi) WBPaper00027756
- mpk-1 (Mitogen-activated protein kinase mpk-1): (allele) WB:WBVar00088295; (RNAi) WBPaper00031318
- lin-7 (Protein lin-7 homolog): (allele) WBPaper00000762
- rbm-28 (RRM domain-containing protein): (RNAi) WBPaper00037676
- lin-33 (Ras-associating domain-containing protein): (allele) WBPaper00000762; (allele) WBPaper00031858
- let-60 (Ras protein let-60): (allele) WBPaper00001366; (allele) WBPaper00001485; (allele) WBPaper00002811; 4 more
- stu-8: (allele) WBPaper00003120
- lin-10 (Protein lin-10): (allele) WBPaper00000762; (allele) WBPaper00003566
- hlh-2 (Helix-loop-helix protein hlh-2): (RNAi) WBPaper00006370
- stu-3: (allele) WB:WBVar00241052
- lin-1 (ETS domain-containing protein): (allele) WBPaper00026863
- gon-4 (GON-4-like protein): (RNAi) WBPaper00006177
- uba-2 (SUMO-activating enzyme subunit uba-2): (RNAi) WBPaper00004402
- F59G1.12 (ncRNA): (allele) WBPaper00000762
- cbp-1 (Protein cbp-1): (allele) WBPaper00026863
- let-418 (Protein let-418): (allele) WBPaper00045697
- ZC247.2 (DUF4704 domain-containing protein): (allele) WBPaper00000762
- egl-18 (Putative transcription factor egl-18): (allele) WBPaper00000762
- ceh-20 (Homeobox protein ceh-20): (allele) WB:WBVar00000325
- bar-1 (Beta-catenin/armadillo-related protein 1): (allele) WBPaper00005344
- sdc-2 (Sex determination and dosage compensation protein sdc-2): (RNAi) WBPaper00027756
- dpy-22 (Mediator of RNA polymerase II transcription subunit 12): (RNAi) WBPaper00005632
- elac-2 (Zinc phosphodiesterase ELAC protein 2 homolog;ribonuclease Z): (RNAi) WBPaper00006401
- abc-1: (allele) WBPaper00003120
- rsr-1 (PWI domain-containing protein): (RNAi) WBPaper00005023
- lin-3 (EGF-like domain-containing protein;Protein lin-3): (allele) WBPaper00000762
- rsp-1 (putative splicing factor, arginine/serine-rich 1): (RNAi) WBPaper00003988; (RNAi) WBPaper00005023
- stu-15: (allele) WBPaper00003120
- cnk-1 (Connector enhancer of kinase suppressor of ras): (RNAi) WBPaper00026726
- sem-5 (Sex muscle abnormal protein 5): (allele) WBPaper00002375; (allele) WB:WBVar00090339
